Organism: Homo sapiens
Source: Enrichr library PFOCR Pathways 2023
Set type: genes read from a pathway figure of a published paper
Resource: https://pfocr.wikipathways.org/

Genes (18):
ATM, BAD, BAX, BID, CASP10, CASP12, CASP3, CASP6, CASP7, CASP8, CASP9, FADD, FAS, MYD88, NGF, NLK, TRADD, TRAF2

Set: PMC7045974 F2
Study: PMC7045974
